BDNF
Rattus norvegicus, Institute of Bioinformatics, Enrichment Map gene sets

Note: members projected from human orthologs

Genes (17):
Ntrk1, Akt1, Mapk1, Foxo3, Irs1, Ntrk2, Shc1, Raf1, Ptk2b, Elk1, Mapk9, Mapk8, Irs2, Gsk3b, Shc4, Mapk3, Plcg1
